Disease: cortical dysplasia-focal epilepsy syndrome
Species: Homo sapiens
Database: Rat Genome Database disease ontology annotations
Description: A brain disease that is characterized by cortical dysplasia, focal epilepsy, macrocephaly, and diminished deep-tendon reflexes that has material basis in autosomal recessive inheritance of homozygous or compound heterozygous mutation in the contactin associated protein like 2 (CNTNAP2) gene on chromosome 7q35-q36.
Identifier: DOID:0090130
Synonyms: CDFES; CDFE syndrome; PITT-HOPKINS-LIKE SYNDROME 1
Parent terms: is a autosomal recessive disease; is a Pitt-Hopkins syndrome
Evidence codes: EXP inferred from experiment; IAGP association of genotype and phenotype; ISS sequence or structural similarity

Genes annotated directly (1):
- CNTNAP2 (contactin associated protein 2): EXP from CTD; IAGP from ClinVar; IAGP from ClinVar PMID:16199547; 19 more | susceptibility, IAGP from OMIM
